Organism: Candidozyma auris
Source: Gene Ontology annotations
Aspect: molecular function
Further genes annotated only to more specific terms: 922
Evidence codes: IEA electronic annotation

Genes annotated directly: enables, IEA (245):
CJI97_004496, CJI97_003365, CJI97_003152, CJI97_000025, CJI97_003575, CJI97_002833, CJI97_000356, CJI97_003738, CJI97_002307, CJI97_001481, CJI97_003226, CJI97_003983, CJI97_003582, CJI97_001460, CJI97_000479, B9J08_004730, B9J08_001581, CJI97_000898, CJI97_002911, CJI97_001320, CJI97_002304, CJI97_004136, CJI97_001551, CJI97_001440, CJI97_000661,
CJI97_000092, CJI97_002035, CJI97_001430, CJI97_004730, B9J08_002346, CJI97_004510, CJI97_003457, CJI97_005468, PMR1, CJI97_004347, CJI97_004125, B9J08_002778, CJI97_002306, CJI97_000355, B9J08_000969, CJI97_005597, B9J08_000522, CJI97_003405, CJI97_002855, CJI97_003665, CJI97_004842, CJI97_001498, CJI97_002190, CJI97_004483, CJI97_005559,
CJI97_002355, CJI97_004656, CJI97_000476, CJI97_001107, CJI97_002145, B9J08_004766, B9J08_004344, CJI97_005235, CJI97_003054, CJI97_004494, CJI97_000706, CJI97_002580, CJI97_002881, CJI97_005535, CJI97_003541, CJI97_005129, CJI97_000855, CJI97_001276, CJI97_004066, CJI97_002560, CJI97_004137, CJI97_003635, CJI97_002619, CJI97_004696, CJI97_000988,
CJI97_004383, CJI97_000086, CJI97_002285, CJI97_000659, CJI97_002669, CJI97_000592, B9J08_001878, CJI97_005270, CJI97_004957, CJI97_002503, CJI97_004712, CJI97_001678, CJI97_004430, CJI97_003856, CJI97_002777, B9J08_000018, CJI97_000903, CJI97_002879, CJI97_002435, CJI97_002458, B9J08_004225, B9J08_002173, CJI97_001933, CJI97_005551, CJI97_002427,
B9J08_000175, B9J08_001774, B9J08_003586, CJI97_003707, CJI97_001501, CJI97_000442, B9J08_002855, CJI97_003577, CJI97_000039, CJI97_004997, CJI97_005501, CJI97_004357, CJI97_000994, B9J08_003131, CJI97_004832, CJI97_003168, CJI97_002539, CJI97_001685, CJI97_002728, CJI97_005016, CJI97_000116, CJI97_000177, CJI97_001589, CJI97_005117, CJI97_000888,
CJI97_004516, CJI97_004464, CJI97_004463, CJI97_005513, CJI97_004603, CJI97_002377, B9J08_003876, CJI97_004407, B9J08_000350, CJI97_003969, CJI97_003890, CJI97_003125, CJI97_001348, CJI97_003434, CJI97_003398, CJI97_004831, CJI97_001069, CJI97_005076, CJI97_001266, CJI97_004103, CJI97_004721, B9J08_002491, CJI97_002869, CJI97_001796, CJI97_003413,
B9J08_005057, CJI97_002366, CJI97_002486, CJI97_004162, B9J08_003934, CJI97_004776, CJI97_004948, CJI97_001511, CJI97_002702, CJI97_001954, CJI97_003507, CJI97_005519, CJI97_000097, CJI97_003846, CJI97_004359, CJI97_005274, CJI97_001968, CJI97_001837, CJI97_001484, CJI97_000556, CJI97_000167, CJI97_001608, CJI97_004686, CJI97_000203, CJI97_003244,
CJI97_001330, CJI97_004192, CJI97_000576, CJI97_003905, CJI97_005250, CJI97_000775, CJI97_000435, CJI97_002426, CJI97_002602, CJI97_000190, CJI97_001450, CJI97_000524, CJI97_002554, CJI97_005226, CJI97_005128, CJI97_005561, CJI97_002600, CJI97_005038, CJI97_003331, CJI97_000227, B9J08_000435, CJI97_003162, CJI97_001529, CJI97_000825, CJI97_003127,
CJI97_001635, CJI97_005547, B9J08_005515, CJI97_003673, CJI97_002566, CJI97_001889, CJI97_001128, CJI97_001937, B9J08_004325, CJI97_005340, CJI97_004602, B9J08_001122, CJI97_000480, CJI97_003850, CJI97_001268, CJI97_000645, CJI97_000836, CJI97_005141, CJI97_001686, CJI97_004129, CJI97_001729, CJI97_001521, B9J08_002823, CJI97_000964, CJI97_001191,
CJI97_004747, CJI97_000327, CJI97_003847, CJI97_004088, CJI97_003782, CJI97_002385, B9J08_001693, B9J08_001633, CJI97_002759, CJI97_004228, RAD51, CJI97_002672, B9J08_001960, CJI97_001162, B9J08_001825, CJI97_003880, CJI97_004022, CJI97_002704, CJI97_001995, CJI97_002232

GO term: nucleotide binding
Binding to a nucleotide, any compound consisting of a nucleoside that is esterified with (ortho)phosphate or an oligophosphate at any hydroxyl group on the ribose or deoxyribose.
Identifier: GO:0000166
Parent terms: is a nucleoside phosphate binding; is a heterocyclic compound binding
Child terms with annotated genes: purine nucleotide binding (997); pyrimidine nucleotide binding (1); cyclic nucleotide binding (1); ribonucleotide binding (966); flavin adenine dinucleotide binding (56)
